# Taurochenodeoxycholic Acid

Organism: Homo sapiens
Source: Harmonizome dataset CTD Gene-Chemical Interactions
Set type: chemical
Association: gene-chemical associations by manual literature curation
Measurement: association by literature curation

A bile acid taurine conjugate of chenodeoxycholic acid. (Chemical Entities of Biological Interest Ontology, CHEBI_16525)

Genes (9):
ABCB11, ABCC2, ABCC3, GSK3B, HGF, SLC10A2, SMAD3, TGFB1, TNF

Link: http://ctdbase.org/detail.go?type=chem&acc=D013655
